Relations of Homo sapiens SAXO4 in MSigDB transcription factor motif sets, through Pathway Commons

SAXO4 has its expression controlled by FOXN1; GATA6; KLF12; MIF; RFX1.